Organism: Homo sapiens
Source: CellMarker 2.0
Tissue: Fetal liver
Condition: normal

Marker genes (2):
- CD7 (CD7 molecule): experiment (PMID 32690901)
- IL7R (interleukin 7 receptor): experiment (PMID 32690901)

Cell type: Lymphoid progenitor cell, Fetal liver
Cell Ontology: CL:0000838
Papers: Comparative analysis of cell lineage differentiation during hepatogenesis in humans and mice at the single-cell transcriptome level. Cell research 2020 (PMID 32690901)
